Abnormal circulating dehydroepiandrosterone concentration
Homo sapiens, Human Phenotype Ontology gene annotations

A deviation from the normal concentration of dehydroepiandrosterone in the circulation.

Identifier: HP:0500022
Synonyms: Abnormal serum androstenolone level; Abnormal serum dehydroepiandrosterone level; Abnormal serum DHEA
Parent terms: is a Abnormal circulating androgen level
Child terms with annotated genes: Decreased circulating dehydroepiandrosterone concentration (7); Increased circulating dehydroepiandrosterone-sulfate concentration (2)

Genes with this phenotype in their diseases (8):
- CDKN2A (cyclin dependent kinase inhibitor 2A): Adrenocortical carcinoma (ORPHA:1501, frequent)
- CTNNB1 (catenin beta 1): Adrenocortical carcinoma (ORPHA:1501, frequent)
- CYP17A1 (cytochrome P450 family 17 subfamily A member 1): Congenital adrenal hyperplasia due to 17-alpha-hydroxylase deficiency (ORPHA:90793, very frequent)
- HSD3B2 (hydroxy-delta-5-steroid dehydrogenase, 3 beta- and steroid delta-isomerase 2): Congenital adrenal hyperplasia due to 3-beta-hydroxysteroid dehydrogenase deficiency (ORPHA:90791, frequent)
- PRKAR1A (protein kinase cAMP-dependent type I regulatory subunit alpha): Adrenocortical carcinoma (ORPHA:1501, frequent)
- TERT (telomerase reverse transcriptase): Adrenocortical carcinoma (ORPHA:1501, frequent)
- TP53 (tumor protein p53): Adrenocortical carcinoma (ORPHA:1501, frequent)
- ZNRF3 (zinc and ring finger 3): Adrenocortical carcinoma (ORPHA:1501, frequent)

Further genes annotated to more specific terms (7):
MC2R, MRAP, NNT, POR, STAR, TXNRD2, WNT4
